microRNA: gga-miR-12242-5p
Species: Gallus gallus
Database: miRDB v6.0
Method: targets predicted by MirTarget, scored from 50 to 100; a score above 80 is most likely real

Predicted targets, score 80 to 90 (2):
RALGAPB SRPX
